Compounds and their targets, Probes & Drugs
Organism: Homo sapiens

PD181441: CPB2 (biochemical pActivity 6.76); CPB1 (biochemical pActivity 4.72); CPN1 (biochemical pActivity 5.2)
PD119644: CPB2 (biochemical pActivity 6.95); CPB1 (biochemical pActivity 5.94)
UK-396082: CPB2 (biochemical pActivity 7.34)
DS-1040 (Tosylate): CPB2 (biochemical pActivity 8.35)
Guanidinoethylmercaptosuccinic acid: CPB2 (inhibitor)
PD006448: CPB2 (inhibitor)
UK-396,082: CPB2 (inhibitor; biochemical pActivity 8.0); CPB1 (biochemical pActivity 6.69)
PMID19954973C4: CPB2 (inhibitor; biochemical pActivity 8.46); CPB1 (inhibitor; biochemical pActivity 7.57)
PD095898: CPG2 (biochemical pActivity 6.52)
Thiomandelic acid: CPHA (biochemical pActivity 4.15); BLM (cellular pActivity 7.0)
PD183869: CPHA (biochemical pActivity 4.62)
Alpha-Sulfanylpropylphosphonic acid: CPHA (biochemical pActivity 4.82)
PD183867: CPHA (biochemical pActivity 4.82)
PD183868: CPHA (biochemical pActivity 4.89)
Alpha-Sulfanylbenzylphosphonic acid: CPHA (biochemical pActivity 4.96)
PD180513: CPHA (biochemical pActivity 5.16); IAP (biochemical pActivity 6.68)
PD183866: CPHA (biochemical pActivity 5.3)
Diisopropyl 1-mercaptopropylphosphonate: CPHA (biochemical pActivity 5.7)
PD185052: CPHA (biochemical pActivity 5.7)
PD183870: CPHA (biochemical pActivity 6.0)
PD179639: CPHA (biochemical pActivity 6.3)
PD185053: CPHA (biochemical pActivity 6.6)
PD179812: CPN1 (biochemical pActivity 6.45); CPB2 (biochemical pActivity 6.11)
PD181442: CPN1 (biochemical pActivity 7.22); CPB2 (biochemical pActivity 7.43); CPB1 (biochemical pActivity 6.71)
H3B-120: CPS1 (cellular pActivity 5.82)
CARGLUMIC ACID: CPS1 (positive allosteric modulator, allosteric modulator; drug target)
palmoxiric acid: CPT1 (biochemical pActivity 6.05); CPT1A (biochemical pActivity 7.4)
METHYL PALMOXIRATE: CPT1 (biochemical pActivity 6.52); CPT1A (biochemical pActivity 7.05)
OXFENICINE: CPT1A (biochemical pActivity 4.96); CPT2 (biochemical pActivity 4.1)
SDZ-CPI-975: CPT1A (biochemical pActivity 5.44)
PALMITOYLAMINOCARNITINE: CPT1A (biochemical pActivity 5.57); CPT2 (inhibitor; biochemical pActivity 6.85); CPT1B (biochemical pActivity 4.66)
PD129572: CPT1A (biochemical pActivity 5.62); CPT2 (biochemical pActivity 5.33); CPT1B (biochemical pActivity 6.8; cellular pActivity 4.8)
PD083600: CPT1A (biochemical pActivity 7.19)
PD082159: CPT1A (biochemical pActivity 7.58); CPT1B (biochemical pActivity 6.82)
PD198450: CPT1B (biochemical pActivity 4.59)
PD083813: CPT1B (biochemical pActivity 5.47; cellular pActivity 7.8); CPT1A (biochemical pActivity 7.8; cellular pActivity 5.87)
malonyl-CoA: CPT1B (biochemical pActivity 5.92)
PD084823: CPT2 (biochemical pActivity 5.32); CPT1A (biochemical pActivity 7.7); CPT1B (biochemical pActivity 6.89)
PD083825: CPT2 (biochemical pActivity 6.13); CPT1A (biochemical pActivity 7.68; cellular pActivity 5.96); CPT1B (biochemical pActivity 7.26; cellular pActivity 7.68)
CAI-1: CQSS (biochemical pActivity 6.87)
